# release of sequestered calcium ion into cytosol by endoplasmic reticulum

Organism: Gallus gallus
Source: Gene Ontology annotations
Aspect: biological process
Evidence codes: IEA electronic annotation

The directed movement of calcium ion from endoplasmic reticulum to cytosol.

Genes annotated directly (1):
- ITPR1 (inositol 1,4,5-trisphosphate receptor type 1): involved in, IEA

Further genes annotated to more specific terms (5):
RYR3, TMEM38B, TRDN, TMEM38A, RYR2

Identifier: GO:1903514
Parent terms: is a release of sequestered calcium ion into cytosol
Child terms with annotated genes: release of sequestered calcium ion into cytosol by sarcoplasmic reticulum (5)
